Organism: Rattus norvegicus
Source: Rat Genome Database disease ontology annotations
Evidence codes: ISO sequence orthology

Genes annotated directly (8):
- Aicda (activation-induced cytidine deaminase): disease progression, ISO PMID:23028320 | treatment, ISO PMID:22281510
- Ido1 (indoleamine 2,3-dioxygenase 1): ISO PMID:24799604 | disease progression, ISO PMID:23785507
- Irf5 (interferon regulatory factor 5): disease progression, ISO PMID:29046356
- Klrk1 (killer cell lectin like receptor K1): ISO PMID:20130050
- Ncr1 (natural cytotoxicity triggering receptor 1): ISO PMID:20130050 | severity, ISO PMID:23602571
- Pik3cg (phosphatidylinositol-4,5-bisphosphate 3-kinase, catalytic subunit gamma): ISO PMID:27468760 | severity, ISO PMID:29867955
- Trem1 (triggering receptor expressed on myeloid cells 1): severity, ISO PMID:24453980
- Tslp (thymic stromal lymphopoietin): treatment, ISO PMID:32060507

Disease: swine influenza
An influenza that results in infection located in respiratory tract of pigs and humans, has material basis in Influenza C virus (Gammainfluenzavirus influenzae), or has material basis in Influenza A virus (Alphainfluenzavirus influenzae) including subtypes (H1N1, H1N2, H3N1, H3N2, and H2N3), which are transmitted by direct contact with infected pigs. The infection in humans has symptom fever, has symptom lethargy, has symptom lack of appetite, has symptom coughing, has symptom runny nose, has symptom sore throat, has symptom nausea, has symptom vomiting, and has symptom diarrhea.
Identifier: DOID:0050211
Parent terms: is a influenza
